Phenotype: cell body rind of adult mushroom body calyx
Species: Drosophila melanogaster
Database: FlyBase phenotype annotations (phenotypic class, or the anatomical structure affected)
Description: Region of the cell body rind overlying the mushroom body calyx (Ito et al., 2014). It contains the cell bodies of the Kenyon cells (Aso et al., 2009).
Identifier: FBbt:00007112
Synonyms: cell body rind of adult mushroom body; mushroom body cortex; rCA; rCAp
Parent terms: is a cell body rind region; part of adult cerebrum; part of cell body rind of adult protocerebrum; part of adult posterior brain cell body rind

Genes whose perturbation gives this phenotype (1):
- SmB (Small ribonucleoprotein particle protein SmB): SmB<MI07584-GFSTF.0> PMID:31597093
